# SULBACTAM

Organism: Homo sapiens
Source: Probes & Drugs

Targets (18):
- ESR1 (estrogen receptor 1): biochemical pActivity 5.45
- CCND1 (cyclin D1): biochemical pActivity 7.12
- ADC-18: biochemical pActivity 4.93
- AMPC: biochemical pActivity 4.18
- OXA-1: biochemical pActivity 4.66
- SHV-11: biochemical pActivity 5.62
- BLAZ: inhibitor; biochemical pActivity 5.19
- BLAC: inhibitor; covalent
- ADC-16: biochemical pActivity 5.11
- OXA-63: biochemical pActivity 4.92
- ADC-14: biochemical pActivity 5.95
- BLA: biochemical pActivity 5.41
- BLASCO-1: biochemical pActivity 5.21
- BLAGES-13: biochemical pActivity 6.43
- BLA(BEL1): biochemical pActivity 5.52
- BLAY: biochemical pActivity 4.6
- BLAUOE-1: covalent; biochemical pActivity 6.64
- BLAPER-6: biochemical pActivity 5.4
